# renal water absorption (GO:0070295)

Organism: Homo sapiens
Source: miEAA, GO Annotations indirect mature

microRNAs (71):
hsa-miR-302c-3p, hsa-miR-4757-5p, hsa-miR-373-3p, hsa-miR-520g-3p, hsa-miR-5581-3p, hsa-miR-221-5p, hsa-miR-202-3p, hsa-miR-150-5p, hsa-miR-302e, hsa-miR-6778-3p, hsa-miR-4659a-3p, hsa-miR-501-5p, hsa-miR-106b-5p, hsa-miR-8079, hsa-miR-8063, hsa-miR-6821-3p, hsa-miR-1234-3p, hsa-miR-378a-5p, hsa-miR-3176, hsa-miR-3133, hsa-miR-20b-5p, hsa-miR-371a-5p, hsa-miR-5589-5p, hsa-miR-500a-5p, hsa-miR-640,
hsa-miR-8073, hsa-miR-6513-3p, hsa-miR-1245a, hsa-miR-302b-3p, hsa-miR-1224-3p, hsa-miR-372-3p, hsa-miR-4731-5p, hsa-miR-627-3p, hsa-miR-4668-3p, hsa-miR-512-3p, hsa-miR-6875-3p, hsa-miR-204-5p, hsa-miR-520c-3p, hsa-miR-106a-5p, hsa-miR-26b-5p, hsa-miR-3922-3p, hsa-miR-302a-3p, hsa-miR-4511, hsa-miR-17-5p, hsa-miR-6744-3p, hsa-miR-520a-3p, hsa-miR-7107-5p, hsa-let-7a-5p, hsa-miR-519d-3p, hsa-miR-526b-3p,
hsa-miR-372-5p, hsa-miR-2114-3p, hsa-miR-520d-3p, hsa-miR-488-3p, hsa-miR-93-5p, hsa-miR-532-3p, hsa-miR-520h, hsa-miR-4659b-3p, hsa-miR-6878-3p, hsa-miR-188-3p, hsa-miR-520b-3p, hsa-miR-20a-5p, hsa-miR-5003-3p, hsa-miR-6790-3p, hsa-miR-186-3p, hsa-miR-6511b-5p, hsa-miR-302d-3p, hsa-miR-502-5p, hsa-miR-4698, hsa-miR-520e-3p, hsa-miR-6811-5p
